# Propiomazine H1-Antihistamine Action

Organism: Rattus norvegicus
Source: PathWhiz, Enrichment Map gene sets
Note: members projected from human orthologs

Genes (7):
Gnaq, Gnb1, Hrh1, Itpr1, Nfkb1, Plcb1, Prkcb

Identifier: PW063580
